Structure: musculoskeletal system
Species: Xenopus tropicalis
Database: Alliance of Genome Resources curated wild-type expression
Description: Anatomical system that provides locomotion and physical support to the organism.
Identifier: XAO:0000168
Parent terms: is a anatomical system

Genes expressed here (178):
- acta4: (NF stage 12.5 to 19, RNA in situ) PMID:26774488; (NF stage 28, RNA in situ) PMID:26774488; 1 more
- actc1: (NF stage 28, RNA in situ) PMID:26774488; (NF stage 22, RNA in situ) PMID:20206618; 2 more
- akirin2: (NF stage 29 and 30, RNA in situ) PMID:28193841
- angptl4: (NF stage 29 and 30, RNA in situ) PMID:29017031
- ankrd2: (NF stage 23 to 28, RNA in situ) PMID:26774488
- apoc1: (NF stage 29 and 30, RNA in situ) PMID:28695961
- bop1: (NF stage 28, RNA in situ) PMID:21089078
- cdknx: (NF stage 13, RNA in situ) PMID:12782277
- cdx2: (NF stage 17, RNA in situ) PMID:15763210
- ckb: (NF stage 31 to 32, RNA in situ) PMID:26774488; (NF stage 28, RNA in situ) PMID:26774488
- clk2: (NF stage 29 and 30, RNA in situ) PMID:31270814
- col1a1: (climax stage to 59, RNA in situ) PMID:30165817; (NF stage 54, RNA in situ) PMID:26442101; 2 more
- col1a2: (NF stage 60, RNA in situ) PMID:26442101; (NF stage 57, RNA in situ) PMID:26442101; 2 more
- col2a1: (NF stage 54, RNA in situ) PMID:26442101; (NF stage 57, RNA in situ) PMID:26442101; 2 more
- csnk1g1: (NF stage 20 to 28, RNA in situ) PMID:18472403; (NF stage 20, RNA in situ) PMID:18472403
- csnk2b: (NF stage 33 and 34, RNA in situ) PMID:21089078; (NF stage 40, RNA in situ) PMID:18472403; 1 more
- cul1: (NF stage 28, RNA in situ) PMID:15763209
- cyp26a1: (NF stage 49 to 53, RNA in situ) PMID:22085734
- ddx3x: (NF stage 24, RNA in situ) PMID:33318149
- ddx43: (NF stage 28, RNA in situ) PMID:21089078
- dlx5: (NF stage 31, RNA in situ) PMID:19097192; (NF stage 29 and 30, RNA in situ) PMID:15763210
- dnajc15: (NF stage 20 to 33/34, RNA in situ) PMID:18472403; (NF stage 33 and 34, RNA in situ) PMID:18472403
- dsel: (NF stage 29 and 30, RNA in situ) PMID:27101845
- dusp11 (dual specificity phosphatase 11): (NF stage 32, RNA in situ) PMID:18472403
- dyrk1a (dual specificity tyrosine-(Y)-phosphorylation regulated kinase 1A): (NF stage 35 and 36, RNA in situ) PMID:32467234
- ebag9 (estrogen receptor binding site associated, antigen, 9): (NF stage 33 and 34, RNA in situ) PMID:18472403; (NF stage 20 to 33/34, RNA in situ) PMID:18472403
- edn1: (NF stage 33 and 34 to 39, RNA in situ) PMID:27364468
- enam: (NF stage 59, RNA in situ) PMID:30165817; (climax stage to 59, RNA in situ) PMID:30165817
- epha4: (NF stage 35 and 36, RNA in situ) PMID:21726669
- ezh2: (NF stage 32, RNA in situ) PMID:22562205; (NF stage 25, RNA in situ) PMID:22562205
- fgf10: (NF stage 29 and 30, RNA in situ) PMID:19322767
- fgf13: (NF stage 23, RNA in situ) PMID:19322767
- fgf14: (NF stage 15, RNA in situ) PMID:19322767; (NF stage 23 to 35/36, RNA in situ) PMID:19322767
- fgf2: (NF stage 28, RNA in situ) PMID:19322767; (NF stage 23, RNA in situ) PMID:19322767; 2 more
- fgf20: (NF stage 40, RNA in situ) PMID:19322767
- fgf22: (NF stage 23 to 28, RNA in situ) PMID:19322767
- fgf23: (NF stage 23, RNA in situ) PMID:19322767
- fgf3: (NF stage 35 and 36, RNA in situ) PMID:19322767
- fgf4: (NF stage 40, RNA in situ) PMID:19322767; (NF stage 23, RNA in situ) PMID:19322767; 2 more
- fgf6 (fibroblast growth factor 6): (NF stage 23 to 35/36, RNA in situ) PMID:19322767; (NF stage 40, RNA in situ) PMID:19322767
- fgf8: (NF stage 40, RNA in situ) PMID:19322767; (NF stage 22, RNA in situ) PMID:16554360; 5 more
- fgf9: (NF stage 23 to 40, RNA in situ) PMID:19322767; (NF stage 28, RNA in situ) PMID:19322767
- fgfr1: (NF stage 35 and 36, RNA in situ) PMID:19322767; (NF stage 23, RNA in situ) PMID:19322767; 1 more
- fgfr3: (NF stage 40, RNA in situ) PMID:19322767; (NF stage 35 and 36, RNA in situ) PMID:19322767
- fgfr4: (NF stage 40, RNA in situ) PMID:19322767; (NF stage 19, RNA in situ) PMID:30564136; 1 more
- fubp1: (NF stage 33 and 34, RNA in situ) PMID:18472403
- g6pd: (NF stage 49 to 55, RNA in situ) PMID:22085734
- gadd45g: (NF stage 40, RNA in situ) PMID:18472403; (NF stage 19 to 40, RNA in situ) PMID:18472403
- galnt11: (NF stage 26 to 35/36, RNA in situ) PMID:21282601
- gna13: (NF stage 23 to 24, RNA in situ) PMID:27613600; (NF stage 27 to 33/34, RNA in situ) PMID:27613600
- gnai2 (guanine nucleotide binding protein (G protein), alpha inhibiting activity polypeptide 2): (NF stage 23 to 24, RNA in situ) PMID:27613600
- gnaq: (NF stage 27 to 33/34, RNA in situ) PMID:27613600; (NF stage 28, RNA in situ) PMID:15763210; 1 more
- gnas: (NF stage 27 to 33/34, RNA in situ) PMID:27613600
- gpat2: (NF stage 33 and 34, RNA in situ) PMID:22564474; (NF stage 37 and 38, RNA in situ) PMID:22564474
- gpi: (NF stage 28, RNA in situ) PMID:26774488
- greb1: (NF stage 33 and 34 to 35/36, RNA in situ) PMID:21282601; (NF stage 26 to 29/30, RNA in situ) PMID:21282601
- gtf2f1: (NF stage 26, RNA in situ) PMID:15763209; (NF stage 28, RNA in situ) PMID:15763209
- hes6.2: (NF stage 22, RNA in situ) PMID:11959828
- hey1: (NF stage 29 and 30, RNA in situ) PMID:15763210; (NF stage 21, RNA in situ) PMID:15763210
- hhatl: (NF stage 28, RNA in situ) PMID:26774488
- hnrnpu: (NF stage 29 and 30, RNA in situ) PMID:15763210; (NF stage 28, RNA in situ) PMID:15763210
- hoxb3: (NF stage 28, RNA in situ) PMID:25756904
- hpse2: (NF stage 42, RNA in situ) PMID:24691552
- hsf3: (NF stage 33 and 34, RNA in situ) PMID:18472403
- hspb1: (NF stage 28, RNA in situ) PMID:26774488
- idh1: (NF stage 49 to 55, RNA in situ) PMID:22085734
- idh2: (NF stage 29 and 30, RNA in situ) PMID:17651506; (NF stage 49 to 55, RNA in situ) PMID:22085734
- inka1: (NF stage 28, RNA in situ) PMID:15763210
- irx1: (NF stage 53, RNA in situ) PMID:26605062; (NF stage 55, RNA in situ) PMID:26605062
- itga8 (integrin subunit alpha 8): (NF stage 44, RNA in situ) PMID:20977901; (NF stage 45, RNA in situ) PMID:20977901
- itgb1: (NF stage 44, RNA in situ) PMID:20977901; (NF stage 45, RNA in situ) PMID:20977901
- itgb1bp2: (NF stage 29 and 30, RNA in situ) PMID:15763210; (NF stage 15, RNA in situ) PMID:15763210
- kazn: (NF stage 26, RNA in situ) PMID:18498100
- kcnh6: (NF stage 22, RNA in situ) PMID:36335122; (NF stage 28, RNA in situ) PMID:36335122; 1 more
- kdm6a: (NF stage 32, RNA in situ) PMID:22562205
- kdm6b: (NF stage 25, RNA in situ) PMID:22562205; (NF stage 32, RNA in situ) PMID:22562205
- klhl41: (NF stage 28, RNA in situ) PMID:26774488
- lef1: (NF stage 33 and 34, RNA in situ) PMID:19123129
- lep: (NF stage 49 to 53, RNA in situ) PMID:22085734
- lrrc8a: (NF stage 33 and 34 to 35/36, RNA in situ) PMID:21282601; (NF stage 26 to 29/30, RNA in situ) PMID:21282601
- mcc: (NF stage 25, RNA in situ) PMID:25183869; (NF stage 35 and 36, RNA in situ) PMID:25183869
- me2: (NF stage 49 to 55, RNA in situ) PMID:22085734
- me3: (NF stage 49 to 55, RNA in situ) PMID:22085734
- mecr: (NF stage 33 and 34, RNA in situ) PMID:18472403
- mef2a: (NF stage 42, RNA in situ) PMID:22369050
- mef2d: (NF stage 29 and 30, RNA in situ) PMID:15763210; (NF stage 17, RNA in situ) PMID:15763209; 2 more
- mespa: (NF stage 17, RNA in situ) PMID:18617162
- mgrn1: (NF stage 39, RNA in situ) PMID:22275214
- msc: (NF stage 39 to 66, RNA in situ) PMID:26042028
- msx1: (NF stage 33 and 34, RNA in situ) PMID:27364468
- myf5: (NF stage 28, RNA in situ) PMID:18928517; (NF stage 14 to 15, RNA in situ) PMID:15737935
- myh6: (NF stage 37 and 38, RNA in situ) PMID:19769958
- myh7l: (NF stage 37 and 38, RNA in situ) PMID:19769958
- myl1 (myosin light chain 1): (NF stage 28, RNA in situ) PMID:26774488
- myl11: (NF stage 28, RNA in situ) PMID:26774488
- myod1: (NF stage 22 to 44, RNA in situ) PMID:16567647; (NF stage 23 to 28, RNA in situ) PMID:26774488; 10 more
- nadk: (NF stage 49 to 55, RNA in situ) PMID:22085734
- nek2l: (NF stage 33 and 34 to 35/36, RNA in situ) PMID:21282601; (NF stage 26 to 29/30, RNA in situ) PMID:21282601
- neurog1: (NF stage 20 to 22, RNA in situ) PMID:19161242
- neurog2: (NF stage 15, RNA in situ) PMID:19161242; (NF stage 20 to 22, RNA in situ) PMID:19161242
- nkd1: (NF stage 22 to 44, RNA in situ) PMID:16567647
- nog: (NF stage 35 and 36, RNA in situ) PMID:15567718
- nog2: (NF stage 28, RNA in situ) PMID:15567718; (NF stage 25, RNA in situ) PMID:15567718; 2 more
- nop58: (NF stage 39, RNA in situ) PMID:22275214
- npnt: (NF stage 46 to 49, RNA in situ) PMID:20977901; (NF stage 39, RNA in situ) PMID:20977901; 1 more
- nucks1: (NF stage 28, RNA in situ) PMID:15763210
- nup188: (NF stage 26 to 35/36, RNA in situ) PMID:21282601
- olfr520: (NF stage 55, RNA in situ) PMID:22509266
- pa2g4: (NF stage 33 and 34, RNA in situ) PMID:21089078
- pcmtd1 (protein-L-isoaspartate (D-aspartate) O-methyltransferase domain containing 1): (NF stage 20 to 33/34, RNA in situ) PMID:18472403
- pes1: (NF stage 28, RNA in situ) PMID:15763210
- phf20l1 (PHD finger protein 20 like 1): (NF stage 20 to 28, RNA in situ) PMID:18472403
- pitx2: (NF stage 28, RNA in situ) PMID:29290587
- ppp2r3a: (NF stage 26, RNA in situ) PMID:16567647; (NF stage 37 and 38, RNA in situ) PMID:16567647; 3 more
- ptch2: (NF stage 35 and 36, RNA in situ) PMID:24768893
- rap1a: (NF stage 28, RNA in situ) PMID:29290587
- rap2a: (NF stage 28, RNA in situ) PMID:29290587
- rap2b: (NF stage 28, RNA in situ) PMID:29290587
- rbm28: (NF stage 28 to 29/30, RNA in situ) PMID:27784267; (NF stage 28, RNA in situ) PMID:27784267
- reep4: (NF stage 29 and 30, RNA in situ) PMID:19123125; (NF stage 42, RNA in situ) PMID:19123125
- rhou: (NF stage 29 and 30, RNA in situ) PMID:15763210
- ric8a: (NF stage 42, RNA in situ) PMID:21726669; (NF stage 35 and 36, RNA in situ) PMID:21726669; 1 more
- rock2: (NF stage 33 and 34 to 35/36, RNA in situ) PMID:21282601; (NF stage 26 to 29/30, RNA in situ) PMID:21282601
- rpl15: (NF stage 28, RNA in situ) PMID:27784267
- rpl26l1: (NF stage 28, RNA in situ) PMID:27784267; (NF stage 40, RNA in situ) PMID:27784267
- rpl35a: (NF stage 28, RNA in situ) PMID:27784267; (NF stage 28 to 29/30, RNA in situ) PMID:27784267
- rpl38: (NF stage 28, RNA in situ) PMID:27784267; (NF stage 28 to 29/30, RNA in situ) PMID:27784267
- rps14: (NF stage 28, RNA in situ) PMID:27784267; (NF stage 28 to 29/30, RNA in situ) PMID:27784267
- rps17: (NF stage 28 to 29/30, RNA in situ) PMID:27784267; (NF stage 28, RNA in situ) PMID:27784267
- rps19: (NF stage 28 to 29/30, RNA in situ) PMID:27784267; (NF stage 28, RNA in situ) PMID:27784267
- rps29: (NF stage 28, RNA in situ) PMID:27784267; (NF stage 28 to 29/30, RNA in situ) PMID:27784267
- rps7: (NF stage 28, RNA in situ) PMID:27784267; (NF stage 22, RNA in situ) PMID:27784267; 1 more
- sbds: (NF stage 28 to 29/30, RNA in situ) PMID:27784267; (NF stage 28, RNA in situ) PMID:27784267
- serbp1: (NF stage 28, RNA in situ) PMID:15763210
- slc16a3: (NF stage 27, RNA in situ) PMID:21183475
- snrpd1: (NF stage 32, RNA in situ) PMID:18472403
- sox6: (NF stage 28, RNA in situ) PMID:25453832; (NF stage 28 to 32, RNA in situ) PMID:25453832
- sox8: (NF stage 29 and 30, RNA in situ) PMID:20206618
- sox9: (NF stage 53, RNA in situ) PMID:26605062; (NF stage 49 to 53, RNA in situ) PMID:22085734; 1 more
- spaca5l.2: (NF stage 20 to 32, RNA in situ) PMID:18472403
- sparc: (NF stage 59 to 66, RNA in situ) PMID:30165817; (climax stage to 59, RNA in situ) PMID:30165817
- spry4: (NF stage 28, RNA in situ) PMID:21062861
- srd5a1: (NF stage 32, RNA in situ) PMID:18472403
- srsf3: (NF stage 20 to 33/34, RNA in situ) PMID:18472403; (NF stage 33 and 34, RNA in situ) PMID:18472403
- srsf5: (NF stage 20 to 40, RNA in situ) PMID:18472403; (NF stage 40, RNA in situ) PMID:18472403; 1 more
- srsf7: (NF stage 28 to 35/36, RNA in situ) PMID:15763209
- ssbp1: (NF stage 39, RNA in situ) PMID:22275214
- sulf1 (sulfatase 1): (NF stage 28 to 29/30, RNA in situ) PMID:20206618; (NF stage 32, RNA in situ) PMID:18617162; 5 more
- sulf2: (NF stage 22 to 23, RNA in situ) PMID:20206618; (NF stage 28, RNA in situ) PMID:20206618; 2 more
- supt6h: (NF stage 28, RNA in situ) PMID:18472403; (NF stage 20 to 28, RNA in situ) PMID:18472403
- sypl2: (NF stage 28, RNA in situ) PMID:26774488
- tbx1: (NF stage 27 to 28, RNA in situ) PMID:16477648; (NF stage 33 and 34, RNA in situ) PMID:16477648
- tbx2: (NF stage 35 and 36, RNA in situ) PMID:16477648; (NF stage 29 and 30 to 33/34, RNA in situ) PMID:16477648; 2 more
- tbx20: (NF stage 40, RNA in situ) PMID:16477648
- tbx5: (NF stage 37 and 38, RNA in situ) PMID:16477648
- tcf12: (NF stage 22, RNA in situ) PMID:21828274; (NF stage 32, RNA in situ) PMID:21828274
- tcf3: (NF stage 29 and 30, RNA in situ) PMID:15763210
- tcf7: (NF stage 21, RNA in situ) PMID:12711535; (NF stage 32, RNA in situ) PMID:12711535; 2 more
- tcof1: (NF stage 28, RNA in situ) PMID:27784267; (NF stage 28 to 29/30, RNA in situ) PMID:27784267; 1 more
- tgfbr2: (NF stage 26 to 29/30, RNA in situ) PMID:21282601; (NF stage 33 and 34 to 35/36, RNA in situ) PMID:21282601
- tle4: (NF stage 28, RNA in situ) PMID:21089078
- tmod4: (NF stage 29 and 30, RNA in situ) PMID:25431137; (NF stage 28, RNA in situ) PMID:26774488
- tnnc2: (NF stage 28, RNA in situ) PMID:26774488
- tpi1: (NF stage 28, RNA in situ) PMID:26774488
- tra2a: (NF stage 29 and 30, RNA in situ) PMID:15763210
- twist2: (NF stage 52 to 54, RNA in situ) PMID:16470627
- unc45b: (NF stage 28, RNA in situ) PMID:20637071; (NF stage 40 to 46, RNA in situ) PMID:20637071; 1 more
- utp4 (UTP4 small subunit processome component): (NF stage 28, RNA in situ) PMID:27784267; (NF stage 28 to 29/30, RNA in situ) PMID:27784267
- vwa8: (NF stage 40, RNA in situ) PMID:18472403
- wdr73: (NF stage 33 and 34, RNA in situ) PMID:18472403; (NF stage 18 to 33/34, RNA in situ) PMID:18472403
- wnt11b: (NF stage 29 and 30, RNA in situ) PMID:15763210
- wwtr1: (NF stage 35 and 36, RNA in situ) PMID:20979024; (NF stage 20, RNA in situ) PMID:20979024; 3 more
- xkr9: (NF stage 20 to 28, RNA in situ) PMID:18472403; (NF stage 28, RNA in situ) PMID:18472403
- ywhae: (NF stage 25, RNA in situ) PMID:15763210
- zbtb2: (NF stage 28, RNA in situ) PMID:15763209
- zc3h3: (NF stage 23, RNA in situ) PMID:16192311
- zgpat: (NF stage 28, RNA in situ) PMID:15763209
- znf326: (NF stage 29 and 30, RNA in situ) PMID:15763210
